Endothelial Cells
Homo sapiens, Enrichr library PanglaoDB Augmented 2021

Set type: marker genes of a cell type
Resource: https://panglaodb.se/

Genes (246):
PODN, CD300LG, RAMP3, SLC7A5, CXCL12, BIRC2, RND1, ANGPTL2, SOD3, ID3, CD93, MFSD2A, TGFBR2, C1R, SGK1, RGS5, LIFR, RNASE1, COL15A1, CLEC4G, PTPRB, A2M, TIE1, THBD, EMCN,
APLNR, CARD10, EDNRB, FCN2, CRHBP, C7, COX7A1, C1QTNF1, IL1A, KLK1, TCF15, POSTN, BCL6B, BTNL9, EPAS1, PLSCR4, ISLR, PROX1, RBP7, CLDN5, CLEC1B, SCARF1, GJA4, ADGRL4, COX4I2,
SHROOM4, SLCO1C1, CALCRL, SPNS2, SOX7, RGCC, CXCL1, FLI1, CD9, PODXL, LMOD1, ABCG2, C1QTNF5, MMRN2, PROCR, IL33, EXOC3L1, VWA1, ID1, ECSCR, RASIP1, CCL14, FLT1, FOXF2, ACKR1,
ADAMTS1, PCAT19, ESM1, THSD1, F8, PALMD, MMRN1, ADGRF5, FABP4, REM1, XDH, HEXIM1, CHST1, APLN, ABCA8, GJA5, FAM167B, TM4SF1, CD46, ROBO4, BGN, ACKR5, TNS2, ITGB3, SEMA3D,
MYLK, S100A13, GPM6A, FCN3, SPARCL1, GNG11, RAMP2, SOX17, CCN2, ADORA2A, SLCO2A1, TNS1, FMO2, NNMT, SLC38A5, LTC4S, ICAM2, SOX18, CD55, VWF, MCAM, KCNJ8, FGD5, ARHGEF15, LRRC32,
ECE1, CLEC3B, ERG, ARAP3, NOTCH4, MEOX2, MYF6, TIMP3, CDH5, HSPB6, SPARC, C1QC, ETS1, KDR, COL3A1, APOLD1, CD82, GGT5, ICAM1, ADH1B, C1S, SEMA7A, INMT, TBX1, MYCT1,
LUM, FOXF1, ELK3, PRKCH, CAVIN2, COL4A1, PDGFRB, MEOX1, CYP1B1, NOSTRIN, SELE, AQP1, NPR1, LAMA4, CDKN1C, STAB1, DNASE1L3, ENG, HTRA3, SRPX, OIT3, CAV1, SYNPO, DPT, PLAC8,
TEK, PDGFRA, IGFBP7, MADCAM1, EGFL7, DPP4, EMP1, PDGFB, PLVAP, WFDC1, CD36, FHL5, USHBP1, PTGDS, CFH, SLC2A1, GPIHBP1, FLT4, MGLL, PDPN, PCDH12, AQP7, CASZ1, HEY1, MGP,
NHERF2, ACVRL1, ADIRF, RASGRP3, BMP2, HYAL2, TSPAN8, VCAM1, IRX3, CLIC4, TM4SF18, CCL19, DCN, CCL23, EHD3, LOX, COL1A2, VEGFC, FHL2, GIMAP5, MEDAG, PECAM1, S100A10, CLEC14A, STAB2,
TDRD10, SRGN, CCL21, NOS3, RPRM, NRP2, BMX, CD34, RHOJ, CYYR1, LYVE1, RASL12, LDB2, GLYCAM1, TMEM100, IFI27, BDP1, FMOD, HSPG2, DLL4, PLEC
